# PMC3102637-1471-2105-12-99-S2.XLSX-11 Sigpathways In AA P 0 001-Unnamed 16 TEAD1

Organism: Homo sapiens
Source: Enrichr library Rummagene transcription factors
Set type: gene sets mined from supplementary tables of open-access papers
Resource: https://rummagene.com/

Genes (11):
- ADCY5 (adenylate cyclase 5)
- CHRFAM7A (CHRNA7 (exons 5-10) and FAM7A (exons A-E) fusion)
- CHRM5 (cholinergic receptor muscarinic 5)
- CHRNA7 (cholinergic receptor nicotinic alpha 7 subunit)
- CLCA1 (chloride channel accessory 1)
- COL4A2 (collagen type IV alpha 2 chain)
- DSP (desmoplakin)
- GALNT18 (polypeptide N-acetylgalactosaminyltransferase 18)
- GNAI3 (G protein subunit alpha i3)
- GRIA2 (glutamate ionotropic receptor AMPA type subunit 2)
- NFAT5 (nuclear factor of activated T cells 5)

Study: PMC3102637
